# Abnormal dental root morphology

Organism: Homo sapiens
Source: Human Phenotype Ontology gene annotations

An abnormality of the dental root.

Genes with this phenotype in their diseases (1):
- VPS4B (vacuolar protein sorting 4 homolog B): dentin dysplasia type IB (OMIM:621440)

Further genes annotated to more specific terms (61):
- ACD (ACD shelterin complex subunit and telomerase recruitment factor)
- WNT10A (Wnt family member 10A)
- BRF1 (BRF1 general transcription factor IIIB subunit)
- WDR35 (WD repeat domain 35)
- NELFA (negative elongation factor complex member A)
- MSX1 (msh homeobox 1)
- C1R (complement C1r)
- WDR19 (WD repeat domain 19)
- GREM2 (gremlin 2, DAN family BMP antagonist)
- WRAP53 (WD repeat containing antisense to TP53)
- PIGG (phosphatidylinositol glycan anchor biosynthesis class G (EMM blood group))
- GALNT3 (polypeptide N-acetylgalactosaminyltransferase 3)
- IFIH1 (interferon induced with helicase C domain 1)
- LETM1 (leucine zipper and EF-hand containing transmembrane protein 1)
- C1S (complement C1s)
- FGFR1 (fibroblast growth factor receptor 1)
- TONSL (tonsoku like, DNA repair protein)
- NOP10 (NOP10 ribonucleoprotein)
- IFT122 (intraflagellar transport 122)
- LEF1 (lymphoid enhancer binding factor 1)
- USB1 (U6 snRNA biogenesis phosphodiesterase 1)
- LRP6 (LDL receptor related protein 6)
- KCTD1 (potassium channel tetramerization domain containing 1)
- TGFA (transforming growth factor alpha)
- PEX6 (peroxisomal biogenesis factor 6)
- DLX3 (distal-less homeobox 3)
- GJA1 (gap junction protein alpha 1)
- RTEL1 (regulator of telomere elongation helicase 1)
- CPLX1 (complexin 1)
- FAM20A (FAM20A golgi associated secretory pathway pseudokinase)
- EDA (ectodysplasin A)
- LAMB3 (laminin subunit beta 3)
- FGF3 (fibroblast growth factor 3)
- EDARADD (EDAR associated via death domain)
- PEX1 (peroxisomal biogenesis factor 1)
- SUMO1 (small ubiquitin like modifier 1)
- SMOC2 (SPARC related modular calcium binding 2)
- BCOR (BCL6 corepressor)
- NSD2 (nuclear receptor binding SET domain protein 2)
- CDH11 (cadherin 11)
- IRF6 (interferon regulatory factor 6)
- WNT10B (Wnt family member 10B)
- NEK1 (NIMA related kinase 1)
- TERC (telomerase RNA component)
- CHD3 (chromodomain helicase DNA binding protein 3)
- TINF2 (TERF1 interacting nuclear factor 2)
- NHP2 (NHP2 ribonucleoprotein)
- PARN (poly(A)-specific ribonuclease)
- IFT43 (intraflagellar transport 43)
- CTC1 (CST telomere replication complex component 1)
- OCRL (OCRL inositol polyphosphate-5-phosphatase)
- NPM1 (nucleophosmin 1)
- IFT52 (intraflagellar transport 52)
- TP63 (tumor protein p63)
- PAX9 (paired box 9)
- CTBP1 (C-terminal binding protein 1)
- DKC1 (dyskerin pseudouridine synthase 1)
- SSUH2 (ssu-2 homolog)
- TERT (telomerase reverse transcriptase)
- TYMS (thymidylate synthetase)
- RAI1 (retinoic acid induced 1)

Identifier: HP:0006486
Synonyms: Abnormality of the dental root; Abnormality of tooth root; Dental root anomaly
Parent terms: is a Abnormal dental morphology
Child terms with annotated genes: Taurodontia (55); Rootless teeth (1); Abnormal size of the dental root (20); Curved dental root (1)
